Organism: Homo sapiens
Source: Harmonizome dataset GO Biological Process Annotations 2025
Set type: biological process
Association: gene-biological process associations from curated gene annotations
Measurement: association by literature curation

Genes (7):
- KAT2A (lysine acetyltransferase 2A)
- KAT2B (lysine acetyltransferase 2B)
- EP300 (EP300 lysine acetyltransferase)
- KAT7 (lysine acetyltransferase 7)
- ATAT1 (alpha tubulin acetyltransferase 1)
- BAG6 (BAG cochaperone 6)
- NAT8 (N-acetyltransferase 8 (putative))

Gene set: internal peptidyl-lysine acetylation
The addition of an acetyl group to a non-terminal lysine residue in a protein. (Gene Ontology, GO_0018393)
Link: http://amigo.geneontology.org/amigo/term/GO:0018393
